abnormal enamel cord morphology
Mus musculus, Mouse Genome Informatics, Mammalian Phenotype annotations of single-gene genotypes

any structural anomaly of the transient structure of the dental (enamel) organ present at the early cap stage of molar tooth development; the enamel cord is a strand of epithelial cells that runs from (links) the enamel knot to the outer dental epithelial cells, dividing the dental organ into two parts

Identifier: MP:0030526
Synonyms: abnormal dental cord morphology; abnormal enamel septum morphology
Parent terms: is a abnormal enamel organ morphology

Genes whose perturbation gives this phenotype (1):
- Bcl11b (B cell leukemia/lymphoma 11B): Bcl11b<tm1.2Leid>/Bcl11b<tm1.2Leid> PMID:19251658
